Regulator (lncRNA or gene): GASAL1 (growth arrest associated lncRNA 1)
Species: Homo sapiens
Database: LncTarD

Positively regulated targets (1):
- SRSF1 (serine and arginine rich splicing factor 1): Pre-eclampsia, cell proliferation(+);cell invasion(+);apoptosis process(-); PMID 33028104

Negatively regulated targets (1):
- E2F1 (E2F transcription factor 1): Liver cancer, cell proliferation(-);cell cycle(-); PMID 28423601

Targets reported both ways (1):
- TGFB1 (transforming growth factor beta 1): Chronic heart failure, transcriptional regulation, apoptosis process(+); Intracranial aneurysm, cell proliferation(-); Non-small cell lung cancer, cell proliferation(+); PMID 31223316, 30742604, 30468472
